Organism: Homo sapiens
Source: Enrichr library Rummagene transcription factors
Set type: gene sets mined from supplementary tables of open-access papers
Resource: https://rummagene.com/

Genes (111):
ARID1A, ATF4, BCL6, BRCA1, CARM1, CBX2, CDKN2A, CDKN2C, CNOT7, CREBBP, CXXC1, EHF, ELK1, ELK3, ELOA, EP300, ESR1, ESR2, EZH2, FOSB, FOXG1, FOXO1, FOXO3, FOXO4, FOXP3,
GFI1, GMNN, GPS2, GTF2B, HBP1, HDAC11, HDAC5, HDAC6, HDAC7, HMGN1, HOXA5, HOXA9, IKZF3, ING4, IRF1, IRF3, IRF4, IRF7, IRF8, JUN, JUNB, JUND, KAT5, KLF4, LCOR,
LITAF, MAX, MECOM, MEF2A, MITF, MNDA, MNT, MYCN, NCOA6, NCOR2, NFATC2, NFE2L2, NFKB1, NFYC, NR3C1, PATZ1, PGR, PIAS3, PKNOX1, PPARGC1A, PPRC1, PRDM16, PYCARD, PYHIN1, RARB,
RB1, RBPJ, REL, RELA, RELB, RNF2, SALL2, SIN3A, SIN3B, SMAD7, SMARCA4, SNW1, SOAT1, SP1, SPI1, SRF, STAT1, STAT2, STAT3, STAT6, TADA3, TAF4B, TAF6, TBP, TBPL1,
TCF21, TCF4, TFAP2A, TP53, TRIM29, TSG101, VHL, YEATS4, YES1, ZFP36, ZNF148

Gene list: PMC4243378-13059 2014 494 MOESM1 ESM.xlsx-S1 20 MonoIFN CIITA Upstream re-Monocytes Induced IFN CIITA Not RFX5 RFX5
Study: PMC4243378
